Signature: Colon_VanErk04_36genes
Species: Homo sapiens
Database: GeneSigDB
Description: Table 1. Early response genes in HT29 cells after exposure to low concentration of curcumin (30 ?mol/L).
Tissue: Colon
Study organism: Human
Platform: Custom cDNA Array
Source paper: PMID 15140256, Table11

Genes (30):
ANXA11, ANXA4, BUB1B, CCNE1, CCNG1, CDC5L, CDK10, CDKN2A, CEACAM1, DRG2, ERCC2, FURIN, HLA-DPA1, HLA-DQA1, LIMK2, MAP2K2, MAP3K10, MAPK8, MLH1, MMP14, MMP3, MSH3, MTA1, MTF1, PPP1CB,
PPP2R1B, PTPN9, SPARC, STAT3, STAT5B
